positive regulation of transcription elongation by RNA polymerase II (GO:0032968)
Rattus norvegicus, miEAA, GO Annotations indirect mature

microRNAs (2):
- rno-miR-200a-3p
- rno-miR-9a-5p
